Gene set: Tonsil-L2-MBC Derived IgA+ PC
Species: Homo sapiens
Database: Enrichr library Azimuth 2023
Set type: marker genes of a cell type
Resource: https://azimuth.hubmapconsortium.org/

Genes (9):
CHPF, PDK1, TENT5C, CASP10, NYAP2, SDC1, SLAMF7, LMNA, MAGI3
